pralidoxime
Homo sapiens, DSigDB

Evidence: approved drug, ChEMBL activity

Targets (1):
- ACHE (acetylcholinesterase (Yt blood group))
